# Walker-Warburg Syndrome

Organism: Homo sapiens
Source: Harmonizome dataset CTD Gene-Disease Associations
Set type: disease
Association: gene-disease associations by manual literature curation
Measurement: association by literature curation

OMIM mapping confirmed by DO. [SN]. (Human Disease Ontology, DOID_0050560)

Genes (7):
- POMT1 (protein O-mannosyltransferase 1)
- POMT2 (protein O-mannosyltransferase 2)
- LARGE1 (LARGE xylosyl- and glucuronyltransferase 1)
- CRPPA (CDP-L-ribitol pyrophosphorylase A)
- FKTN (fukutin)
- FKRP (fukutin related protein)
- POMGNT1 (protein O-linked mannose N-acetylglucosaminyltransferase 1 (beta 1,2-))

Link: http://ctdbase.org/detail.go?type=disease&acc=MESH:D058494
